# Streptozotocin Diabetes

Organism: Homo sapiens
Source: DisGeNET, all sources
Class: Experimental Model of Disease

Score 0.3 or more (108):
TP53, ACOX1, ADRA1A, ADRB3, AGT, FAS, STS, ATF3, ATP2A2, ATP2A3, BAX, BCL2, BCL2L1, BDKRB1, CASP3, CAT, CAV1, CAV3, CD68, CHRM2, CPT1A, CPT1B, CYBA, CYBB, CYP1A1,
ACE, NQO1, EDN1, ESRRA, ACSL1, FOXO3, GCK, GPD2, GPX1, GSR, HK1, HMOX1, HSD11B1, IAPP, ICAM1, ID1, IFNG, IGF1, IL1B, IL6, INSR, PDX1, IRS1, KCNJ11, LEP,
LEPR, MAP3K5, MFGE8, MMP2, MMP9, MPO, MT-CO2, MT-ND1, NEUROD1, NKX6-1, NOS2, NOS3, SERPINE1, PAX6, PCK1, PCSK2, PDK4, PFKM, PKLR, PPARA, PPARG, PRKCA, PRKCD, PRKCE, PTGS2,
RELA, REN, S100A6, CCL20, CX3CL1, SLC2A2, SLC2A4, SLC9A1, SLC9A3, SNAP25, SOD1, SOD2, SREBF1, TGFB1, TIMP1, TIMP2, TNF, TNFRSF1A, UCP2, VEGFA, YWHAH, AOC3, IRS2, S1PR4, AIFM1,
S1PR2, PPARGC1A, SIRT1, FGF21, S1PR5, GPAM, ACOT1, NCF1

Score 0.1 to 0.3 (4):
CYP2B6, CYP3A5, CYP4A11, PC

UMLS: C0038433
